pseudohyphal growth: normal
Saccharomyces cerevisiae S288C, Saccharomyces Genome Database phenotype annotations

Growth in a pattern that occurs in conditions of nitrogen limitation and abundant fermentable carbon source. Cells become elongated, switch to a unipolar budding pattern, remain physically attached to each other, and invade the growth substrate.

Genes whose perturbation gives this phenotype (4):
- GPA2 (guanine nucleotide-binding protein subunit alpha): null, homozygous diploid, SLALD medium (50 uM ammonium sulfate, 0.05% glucose), suppresses the pseudohyphal differentiation defect PMID:18622617
- GPR1 (Gpr1p): null, homozygous diploid, SLALD medium (50 uM ammonium sulfate, 0.05% glucose), suppresses the pseudohyphal differentiation defect PMID:18622617
- MEP1 (ammonium permease MEP1): null, homozygous diploid, SLAD medium PMID:9482721
- MEP3 (ammonium permease MEP3): null, homozygous diploid, SLAD medium PMID:9482721
